Organism: Homo sapiens
Source: Harmonizome dataset COMPARTMENTS Text-mining Protein Localization Evidence Scores
Set type: cellular component
Association: protein-cellular component associations from automated text-mining of biomedical literature
Measurement: association by text-mining

Genes (42):
- ACACB (acetyl-CoA carboxylase beta)
- ACACA (acetyl-CoA carboxylase alpha)
- PCCB (propionyl-CoA carboxylase subunit beta)
- APP (amyloid beta precursor protein)
- CTSB (cathepsin B)
- HACL2 (2-hydroxyacyl-CoA lyase 2)
- HIC1 (HIC ZBTB transcriptional repressor 1)
- ELOVL6 (ELOVL fatty acid elongase 6)
- S100A7 (S100 calcium binding protein A7)
- S100A2 (S100 calcium binding protein A2)
- MAT2A (methionine adenosyltransferase 2A)
- ALS2 (alsin Rho guanine nucleotide exchange factor ALS2)
- MAT1A (methionine adenosyltransferase 1A)
- PPOX (protoporphyrinogen oxidase)
- ADIPOR2 (adiponectin receptor 2)
- NKX2-1 (NK2 homeobox 1)
- VIL1 (villin 1)
- NDUFAB1 (NADH:ubiquinone oxidoreductase subunit AB1)
- NDRG1 (N-myc downstream regulated 1)
- BACE1 (beta-secretase 1)
- DAP (death associated protein)
- DSC2 (desmocollin 2)
- MSH2 (mutS homolog 2)
- DGAT1 (diacylglycerol O-acyltransferase 1)
- MLH1 (mutL homolog 1)
- SOD1 (superoxide dismutase 1)
- DSC3 (desmocollin 3)
- GPC3 (glypican 3)
- RASSF1 (Ras association domain family member 1)
- FOXA1 (forkhead box A1)
- PNLIP (pancreatic lipase)
- DBI (diazepam binding inhibitor, acyl-CoA binding protein)
- SGK1 (serum/glucocorticoid regulated kinase 1)
- LUM (lumican)
- SLK (STE20 like kinase)
- WNT5A (Wnt family member 5A)
- TXN (thioredoxin)
- CDX2 (caudal type homeobox 2)
- PRDX5 (peroxiredoxin 5)
- PGK1 (phosphoglycerate kinase 1)
- PIK3C2A (phosphatidylinositol-4-phosphate 3-kinase catalytic subunit type 2 alpha)
- MATK (megakaryocyte-associated tyrosine kinase)

Gene set: acetyl-coa carboxylase complex
A protein complex that catalyzes the first step in long-chain fatty acid biosynthesis. For example, in E. coli the complex is heterohexameric and composed of biotin carbonyl carrier protein, biotin carboxylase and the acetate CoA-transferase complex. (Gene Ontology, GO_0009317)
